Organism: Mus musculus
Source: Enrichr library MGI Mammalian Phenotype Level 4 2024
Set type: genes associated with a phenotype
Resource: http://www.informatics.jax.org/

Genes (24):
Mapk6, Gli2, Bmal1, Fgf9, Fen1, Dlg1, Gli3, Nkx2-1, Adra2b, Stk40, Kcnq1ot1, Zfp521, Atr, Dhcr7, Prl3d1, Dedd, Ccn2, Ly86, Hpcal4, Por, Lox, Snx5, Esr1, Tlr2

Gene list: Decreased Lung Weight MP:0005631
